# BIOCARTA_MHC_PATHWAY

Organism: Homo sapiens
Source: MSigDB 2026.2.Hs, BioCarta pathways

Antigen Processing and Presentation

Members (14):
- CD74 (CD74 molecule)
- HLA-DRA (major histocompatibility complex, class II, DR alpha)
- HLA-DRB5 (major histocompatibility complex, class II, DR beta 5)
- HLA-DRB1 (major histocompatibility complex, class II, DR beta 1)
- HLA-DRB4 (major histocompatibility complex, class II, DR beta 4)
- PSMB9 (proteasome 20S subunit beta 9)
- HLA-A (major histocompatibility complex, class I, A)
- HLA-DRB3 (major histocompatibility complex, class II, DR beta 3)
- PSMB6 (proteasome 20S subunit beta 6)
- PSMB8 (proteasome 20S subunit beta 8)
- B2M (beta-2-microglobulin)
- TAP2 (transporter 2, ATP binding cassette subfamily B member)
- TAP1 (transporter 1, ATP binding cassette subfamily B member)
- PSMB5 (proteasome 20S subunit beta 5)
